Organism: Homo sapiens
Source: Harmonizome dataset HMDB Metabolites of Enzymes
Set type: metabolite
Association: protein-metabolite associations by manual literature curation
Measurement: association by literature curation

Genes (34):
- LIPG (lipase G, endothelial type)
- CES1 (carboxylesterase 1)
- DGAT1 (diacylglycerol O-acyltransferase 1)
- PNLIPRP1 (pancreatic lipase related protein 1)
- P4HB (prolyl 4-hydroxylase subunit beta)
- LIPA (lipase A, lysosomal acid type)
- LPL (lipoprotein lipase)
- APOE (apolipoprotein E)
- PLB1 (phospholipase B1)
- CD36 (CD36 molecule (CD36 blood group))
- APOB (apolipoprotein B)
- LIPE (lipase E, hormone sensitive type)
- MTTP (microsomal triglyceride transfer protein)
- APOA4 (apolipoprotein A4)
- LIPF (lipase F, gastric type)
- CETP (cholesteryl ester transfer protein)
- MGLL (monoglyceride lipase)
- APOA1 (apolipoprotein A1)
- PNPLA4 (patatin like domain 4, phospholipase and triacylglycerol lipase)
- PNLIPRP2 (pancreatic lipase related protein 2 (gene/pseudogene))
- PNPLA3 (patatin like domain 3, 1-acylglycerol-3-phosphate O-acyltransferase)
- CEL (carboxyl ester lipase)
- LIPC (lipase C, hepatic type)
- DGAT2 (diacylglycerol O-acyltransferase 2)
- SLC27A1 (solute carrier family 27 member 1)
- CPT1A (carnitine palmitoyltransferase 1A)
- PNLIP (pancreatic lipase)
- MOGAT3 (monoacylglycerol O-acyltransferase 3)
- MOGAT2 (monoacylglycerol O-acyltransferase 2)
- APOC3 (apolipoprotein C3)
- CPT1B (carnitine palmitoyltransferase 1B)
- APOA5 (apolipoprotein A5)
- MOGAT1 (monoacylglycerol O-acyltransferase 1)
- CPT2 (carnitine palmitoyltransferase 2)

Gene set: TG(20:2n6/20:3(5Z,8Z,11Z)/20:2n6)
Link: http://www.hmdb.ca/metabolites/HMDB53420
